microRNA set: Arsenic poisoning
Species: Homo sapiens
Database: miEAA, MNDR precursor

microRNAs (5):
hsa-mir-1-1, hsa-mir-106a, hsa-mir-17, hsa-mir-19a, hsa-mir-20a
